Organism: Bos taurus
Source: Gene Ontology annotations
Aspect: molecular function
Evidence codes: IEA electronic annotation

Genes annotated directly (2):
- ANK3 (ankyrin 3): enables, IEA
- SORL1 (sortilin related receptor 1): enables, IEA

Further genes annotated to more specific terms (15):
- A0AAF6YN83
- BLOC1S3 (biogenesis of lysosomal organelles complex 1 subunit 3)
- PEX13 (peroxisomal biogenesis factor 13)
- SEC61A1 (SEC61 translocon subunit alpha 1)
- SEC61A2 (SEC61 translocon subunit alpha 2)
- SEC61G (SEC61 translocon subunit gamma)
- SEC62 (SEC62 homolog, preprotein translocation factor)
- TIMM17A (translocase of inner mitochondrial membrane 17A)
- TIMM17B (translocase of inner mitochondrial membrane 17B)
- TIMM22 (translocase of inner mitochondrial membrane 22)
- TIMM23 (translocase of inner mitochondrial membrane 23)
- TMED10 (transmembrane p24 trafficking protein 10)
- TOMM22 (translocase of outer mitochondrial membrane 22)
- TOMM40 (translocase of outer mitochondrial membrane 40)
- TOMM40L (translocase of outer mitochondrial membrane 40 like)

GO term: protein transporter activity
Directly binding to a specific protein and delivering it to a specific cellular location.
Identifier: GO:0140318
Parent terms: is a transporter activity
Child terms with annotated genes: transmembrane protein transporter activity (15)
